Organism: Homo sapiens
Source: Enrichr library GeDiPNet 2023
Set type: genes associated with a disease
Resource: http://gedipnet.bicnirrh.res.in/

Genes (76):
ACE, ACE2, ADIPOQ, AGT, ALB, ALPK1, AOC3, APOL1, AXL, CASP3, CAT, CCL2, CDKN1A, CHN2, CHRM2, CNDP1, CNDP2, COL4A1, DGKH, DRG1, ELMO1, ENOX1, FN1, GAS6, GPR158,
GRM5, GUCY1A1, HGF, HNF1A, INS, INSR, ITPR1, JAK1, KCNH7, KDR, KLK1, LARGE1, LEPR, LIMK2, MDK, MFN2, MIR145, MME, MMP2, MMP9, MYCN, MYH9, NAV3, NFE2L2, NOS3,
NTF3, PDE3A, PON1, PPARG, PRKCE, PTPN11, RELA, RNF185, SASH1, SERPINE1, SFI1, SGK1, SLC30A8, SOD2, SORBS1, TBC1D31, TGFB1, TGFBI, TGFBR2, TINAG, TLR4, TNFAIP1, TXNIP, VDAC1, VDAC2,
VEGFA

Gene list: Diabetic Nephropathy
